Gene list: RNA export from nucleus (GO:0006405)
Species: Caenorhabditis elegans
Database: WormEnrichr library GO Biological Process GeneRIF
Set type: genes linked to the term through PubMed papers that mention both

Genes (23):
- cul-4 (Cullin-4)
- hcp-4 (HoloCentric chromosome binding Protein)
- skn-1 (BZIP domain-containing protein;Protein skinhead-1)
- zyg-9 (Zygote defective protein 9)
- tcer-1 (Transcription elongation regulator 1;WW domain-containing protein)
- asm-3 (Putative sphingomyelin phosphodiesterase asm-3;Sphingomyelin phosphodiesterase)
- daf-2 (Insulin-like receptor subunit beta;Protein kinase domain-containing protein;receptor protein-tyrosine kinase)
- pal-1 (Homeobox protein pal-1)
- npp-20 (Protein SEC13 homolog)
- mei-1 (Meiotic spindle formation protein mei-1)
- F47G4.4 (WD_REPEATS_REGION domain-containing protein)
- pop-1 (Protein pop-1)
- zfp-1 (Zinc finger protein zfp-1)
- tra-2 (Sex-determining transformer protein 2)
- nud-1 (Nuclear migration protein nudC)
- hsp-16.2 (Heat shock protein hsp-16.2;SHSP domain-containing protein)
- age-1 (Phosphatidylinositol 3-kinase age-1)
- nrde-3 (Nuclear RNAi defective-3 protein)
- puf-8 (PUM-HD domain-containing protein)
- ref-2 (Zinc finger transcription factor ref-2)
- fzy-1 (WD repeat-containing protein fzy-1)
- trx-1 (Thioredoxin-1)
- ref-1 (Regulator of fusion ref-1)
